Organism: Canis lupus familiaris
Source: Gene Ontology annotations
Aspect: biological process
Evidence codes: IEA electronic annotation; ISS sequence or structural similarity

Genes annotated directly (1):
- ASIP (agouti signaling protein): involved in, ISS

Genes annotated directly: involved in, IEA (4):
AGRP MGRN1 PDE2A PDE3A

Further genes annotated to more specific terms (3):
- ATP2B4 (ATPase plasma membrane Ca2+ transporting 4)
- CRTC3 (CREB regulated transcription coactivator 3)
- LOC119864477 (CREB-regulated transcription coactivator 3-like)

GO term: negative regulation of adenylate cyclase-activating G protein-coupled receptor signaling pathway
Any process that stops, prevents or reduces the frequency, rate or extent of an adenylate cyclase-activating G protein-coupled receptor signaling pathway.
Identifier: GO:0106072
Synonyms: negative regulation of adenylate cyclase-activating G-protein coupled receptor signaling pathway
Parent terms: is a negative regulation of G protein-coupled receptor signaling pathway; is a regulation of adenylate cyclase-activating G protein-coupled receptor signaling pathway
Regulates: negatively regulates adenylate cyclase-activating G protein-coupled receptor signaling pathway
Child terms with annotated genes: negative regulation of adenylate cyclase-activating adrenergic receptor signaling pathway (3)
